Organism: Dictyostelium discoideum
Source: Gene Ontology annotations
Aspect: molecular function
Evidence codes: IBA biological aspect of ancestor

Genes annotated directly: enables, IBA (5):
- DDB_G0280705 (CHR group protein)
- DDB_G0284171 (CHR group protein)
- DDB_G0293012 (CHR group protein)
- DDB_G0293120 (CHR group protein)
- ercc6 (CHR group protein)

Further genes annotated to more specific terms (5):
DDB_G0281521, DDB_G0285205, DDB_G0267556, DDB_G0271052, isw

GO term: ATP-dependent chromatin remodeler activity
An activity, driven by ATP hydrolysis, that modulates the contacts between histones and DNA, resulting in a change in chromosome architecture within the nucleosomal array, leading to chromatin remodeling.
Identifier: GO:0140658
Synonyms: ATP hydrolysis-dependent chromatin remodeler activity; ATP-dependent chromatin remodeller activity; ATPase-dependent chromatin remodeler activity
Parent terms: is a ATP-dependent activity, acting on DNA
Child terms with annotated genes: ATP-dependent histone chaperone activity (1); histone octamer slider activity (5)
